Organism: Bos taurus
Source: Gene Ontology annotations
Aspect: biological process
Evidence codes: IEA electronic annotation

Genes annotated directly (1):
- PARK7 (Parkinsonism associated deglycase): involved in, IEA

Further genes annotated to more specific terms (16):
- ACOX1 (acyl-CoA oxidase 1)
- APOA4 (apolipoprotein A4)
- CAT (catalase)
- DUOX1 (dual oxidase 1)
- DUOXA1 (dual oxidase maturation factor 1)
- GPX1 (glutathione peroxidase 1)
- GPX3 (glutathione peroxidase 3)
- LPO (lactoperoxidase)
- MPO (myeloperoxidase)
- PRDX1 (peroxiredoxin 1)
- PRDX2 (peroxiredoxin 2)
- PRDX3 (peroxiredoxin 3)
- PRDX4 (peroxiredoxin 4)
- PRDX5 (peroxiredoxin 5)
- PXDN (peroxidasin)
- SOD1 (superoxide dismutase 1)

GO term: hydrogen peroxide metabolic process
The chemical reactions and pathways involving hydrogen peroxide (H2O2), a potentially harmful byproduct of aerobic cellular respiration which can cause damage to DNA.
Identifier: GO:0042743
Synonyms: H2O2 metabolic process; hydrogen peroxide metabolism
Parent terms: is a reactive oxygen species metabolic process
Child terms with annotated genes: hydrogen peroxide catabolic process (12); hydrogen peroxide biosynthetic process (4); detoxification of hydrogen peroxide (1)
